# RIMEXOLONE

Organism: Homo sapiens
Source: DSigDB
Evidence: approved drug, PubChem bioassay activity

Targets (4):
- CFTR (CF transmembrane conductance regulator)
- NFE2L2 (NFE2 like bZIP transcription factor 2): Potency 0.0164 uM; Potency 0.0184 uM
- NR3C1 (nuclear receptor subfamily 3 group C member 1)
- TDP1 (tyrosyl-DNA phosphodiesterase 1): Potency 12.9953 uM; Potency 16.3601 uM
